Organism: Gallus gallus
Source: Gene Ontology annotations
Aspect: biological process
Evidence codes: IBA biological aspect of ancestor; IEA electronic annotation

Genes annotated directly (4):
- HYAL2 (hyaluronidase 2): involved in, IEA
- ITGB1BP1 (integrin subunit beta 1 binding protein 1): involved in, IEA
- MACIR (macrophage immunometabolism regulator): involved in, IBA
- RAC1 (ras-related C3 botulinum toxin substrate 1 (rho family, small GTP binding protein Rac1)): involved in, IEA

GO term: negative regulation of fibroblast migration
Any process that decreases the rate, frequency or extent of fibroblast cell migration. Fibroblast cell migration is accomplished by extension and retraction of a pseudopodium.
Identifier: GO:0010764
Synonyms: negative regulation of fibroblast cell migration
Parent terms: is a regulation of fibroblast migration; is a negative regulation of cell migration
Regulates: negatively regulates fibroblast migration
